Organism: Mus musculus
Source: Alliance of Genome Resources disease annotations
Evidence codes: IEA electronic annotation; TAS traceable author statement

Associated genes (3):
- Mfn2 (mitofusin 2): implicated via orthology, IEA based on MFN2 (Hsa)
- Pdxk (pyridoxal (pyridoxine, vitamin B6) kinase): implicated via orthology, IEA based on PDXK (Hsa)
- Slc25a46 (solute carrier family 25, member 46): implicated, TAS (Slc25a46<atc>) PMID:28376086 | implicated via orthology, IEA based on SLC25A46 (Hsa), Slc25A46a (Dme), Slc25A46b (Dme)

Disease: Charcot-Marie-Tooth disease type 6
A Charcot-Marie-Tooth disease that is characterized by early-onset optic atrophy resulting in progressive visual loss and peripheral axonal sensorimotor neuropathy with highly variable age at onset and severity.
Identifier: DOID:0080068
Synonyms: Charcot-Marie-Tooth disease 6; CMT6; hereditary motor and sensory neuropathy type 6; hereditary motor and sensory neuropathy, type VI; hereditary motor and sensory neuropathy VI; HEREDITARY MOTOR AND SENSORY NEUROPATHY WITH OPTIC ATROPHY
Parent terms: is a Charcot-Marie-Tooth disease
